# Antithrombin Deficiency

Organism: Homo sapiens
Source: Enrichr library GeDiPNet 2023
Set type: genes associated with a disease
Resource: http://gedipnet.bicnirrh.res.in/

Genes (9):
- PMM2 (phosphomannomutase 2)
- ALG6 (ALG6 alpha-1,3-glucosyltransferase)
- SERPINC1 (serpin family C member 1)
- DPM1 (dolichyl-phosphate mannosyltransferase subunit 1, catalytic)
- AHCY (adenosylhomocysteinase)
- MGAT2 (alpha-1,6-mannosyl-glycoprotein 2-beta-N-acetylglucosaminyltransferase)
- MPI (mannose phosphate isomerase)
- DPM2 (dolichyl-phosphate mannosyltransferase subunit 2, regulatory)
- SRD5A3 (steroid 5 alpha-reductase 3)
